Organism: Homo sapiens
Source: miEAA, miRBase Seed family mature

microRNAs (2):
- hsa-miR-11181-5p
- hsa-miR-4256

microRNA set: UCUGACC
